Curated Gene Ontology annotations of one organism
Evidence codes: ISS sequence or structural similarity

ATP hydrolysis activity (molecular function, GO:0016887)
- P53502 (Actin): enables, ISS

Organism: Fucus distichus
